TMEM191A (Homo sapiens): relations recorded in MSigDB transcription factor motif sets

TMEM191A has its expression controlled by ELK1; KLF12; MAZ; ZEB1.